# oligo-1,6-glucosidase activity

Organism: Bos taurus
Source: Gene Ontology annotations
Aspect: molecular function
Evidence codes: IEA electronic annotation

Catalysis of the hydrolysis of (1->6)-alpha-D-glucosidic linkages in some oligosaccharides produced from starch and glycogen by alpha-amylase, and in isomaltose. Releases a free alpha-D-glucose.

Genes annotated directly (1):
- SI (sucrase-isomaltase): enables, IEA

Identifier: GO:0004574
Parent terms: is a alpha-glucosidase activity
